GO term: positive regulation of extracellular matrix assembly
Species: Drosophila melanogaster
Database: Gene Ontology annotations
Description: Any process that activates or increases the frequency, rate or extent of extracellular matrix assembly.
Identifier: GO:1901203
Synonyms: up regulation of extracellular matrix assembly; up-regulation of extracellular matrix assembly; upregulation of extracellular matrix assembly
Parent terms: is a positive regulation of cellular component biogenesis; is a regulation of extracellular matrix assembly; is a positive regulation of extracellular matrix organization
Regulates: positively regulates extracellular matrix assembly
Aspect: biological process
Evidence codes: IMP mutant phenotype

Genes annotated directly (1):
- loh (lonely heart): involved in, IMP PMID:23874219
